Decreased Retina Cone Cell Number MP:0008446
Mus musculus, Enrichr library MGI Mammalian Phenotype Level 4 2024

Set type: genes associated with a phenotype
Resource: http://www.informatics.jax.org/

Genes (29):
- Ppt1 (palmitoyl-protein thioesterase 1)
- Tlcd3b (TLC domain containing 3B)
- Asrgl1 (asparaginase like 1)
- Impg2 (interphotoreceptor matrix proteoglycan 2)
- Guca1a (guanylate cyclase activator 1a (retina))
- Pde6c (phosphodiesterase 6C, cGMP specific, cone, alpha prime)
- Rtbdn (retbindin)
- Rs1 (retinoschisis (X-linked, juvenile) 1 (human))
- Sdccag8 (serologically defined colon cancer antigen 8)
- Rpgr (retinitis pigmentosa GTPase regulator)
- Pde6d (phosphodiesterase 6D, cGMP-specific, rod, delta)
- Cngb3 (cyclic nucleotide gated channel beta 3)
- Rp2 (retinitis pigmentosa 2 homolog)
- Syne2 (spectrin repeat containing, nuclear envelope 2)
- MIR124-1
- Cx3cr1 (C-X3-C motif chemokine receptor 1)
- Yap1 (yes-associated protein 1)
- Crx (cone-rod homeobox)
- Chd7 (chromodomain helicase DNA binding protein 7)
- Gucy2d (guanylate cyclase 2d)
- Cacna1f (calcium channel, voltage-dependent, alpha 1F subunit)
- Otx2 (orthodenticle homeobox 2)
- Bbs2 (Bardet-Biedl syndrome 2)
- MIR124-1HG
- Nxnl1 (nucleoredoxin-like 1)
- Mef2d (myocyte enhancer factor 2D)
- Clcc1 (chloride channel CLIC-like 1)
- C1qtnf5 (C1q and tumor necrosis factor related protein 5)
- Stra6 (stimulated by retinoic acid gene 6)
